Organism: Homo sapiens
Source: miEAA, NPInter mature

microRNAs (6):
hsa-miR-2278, hsa-miR-3127-5p, hsa-miR-3147, hsa-miR-3202, hsa-miR-4265, hsa-miR-9-3p

microRNA set: PACSIN1
